Organism: Mus musculus
Source: miEAA, miRWalk GO mature

microRNAs (1):
mmu-miR-9-5p

microRNA set: GO0050820 positive regulation of coagulation
